C4orf26
Homo sapiens, miEAA, miRTarBase mature

microRNAs (27):
hsa-miR-4524a-3p, hsa-miR-6499-3p, hsa-miR-4793-5p, hsa-miR-3065-3p, hsa-miR-29a-3p, hsa-miR-6720-5p, hsa-miR-450b-5p, hsa-miR-6516-5p, hsa-miR-29c-3p, hsa-miR-557, hsa-miR-186-3p, hsa-miR-6516-3p, hsa-miR-95-5p, hsa-miR-507, hsa-miR-4537, hsa-miR-3680-3p, hsa-miR-6849-3p, hsa-miR-29b-3p, hsa-miR-6507-3p, hsa-miR-6742-3p, hsa-miR-6740-3p, hsa-miR-508-5p, hsa-miR-661, hsa-miR-5196-3p, hsa-miR-455-3p,
hsa-miR-766-3p, hsa-miR-6512-3p
